Organism: Caenorhabditis elegans
Source: WormBase phenotype annotations

Genes whose perturbation gives this phenotype (7):
- tebp-1 (SPK domain-containing protein): (allele) WBPaper00061407
- pot-3 (Protection of telomeres protein 1 ssDNA-binding domain-containing protein): (allele) WBPaper00064803
- rfs-1 (RAD51-like protein 1): (allele) WBPaper00031859
- 3R5.3: (allele) WBPaper00064803
- tebp-2 (SPK domain-containing protein): (allele) WBPaper00061407
- hus-1 (Checkpoint protein): (allele) WBPaper00005597
- trt-1 (Telomerase reverse transcriptase): (allele) WBPaper00031859

Further genes annotated to more specific terms (1):
pot-2

Phenotype: telomere length regulation variant
Animals exhibit variations in the processes that are required to maintain the length of telomeric DNA from generation to generation compared to control.
Identifier: WBPhenotype:0000879
Parent terms: is a telomere homeostasis variant
Child terms with annotated genes: alternative lengthening of telomeres (2)
